Organism: Homo sapiens
Source: miEAA, miRTarBase mature

microRNAs (5):
- hsa-miR-942-5p
- hsa-miR-615-3p
- hsa-miR-191-5p
- hsa-miR-423-3p
- hsa-miR-657

microRNA set: TLE1
